Organism: Candida albicans SC5314
Source: Gene Ontology annotations
Aspect: molecular function
Evidence codes: IBA biological aspect of ancestor; IEA electronic annotation

Genes annotated directly (4):
- CAALFM_C306970WA (signal recognition particle subunit): enables, IEA
- CAALFM_C602470WA (signal recognition particle subunit): enables, IBA
- SEC65 (RNA-binding signal recognition particle subunit): enables, IBA
- SRP54 (RNA-binding signal recognition particle subunit): enables, IBA

GO term: 7S RNA binding
Binding to a 7S RNA, the RNA component of the signal recognition particle (SRP).
Identifier: GO:0008312
Parent terms: is a RNA binding
